Organism: Saccharomyces cerevisiae
Source: YeastCyc, ConsensusPathDB

Genes (12):
ALD2, ALD3, ALD4, ALD5, ALD6, HFD1, NDE1, NDE2, NDI1, POS5, UTR1, YEF1

Pathway: NAD/NADP-NADH/NADPH mitochondrial interconversion
